sphingolipid delta-4 desaturase activity
Caenorhabditis elegans, Gene Ontology annotations

Catalysis of the reaction: an N-acylsphinganine + 2 Fe(II)-[cytochrome b5] + O2 + 2 H+ = an N-acylsphing-4-enine + 2 Fe(III)-[cytochrome b5] + 2 H2O.

Identifier: GO:0042284
Synonyms: delta-4 sphingolipid desaturase activity
Parent terms: is a oxidoreductase activity, acting on paired donors, with oxidation of a pair of donors resulting in the reduction of molecular oxygen to two molecules of water
Aspect: molecular function
Evidence codes: IBA biological aspect of ancestor; IEA electronic annotation

Genes annotated directly (2):
- F33D4.4 (Putative sphingolipid delta(4)-desaturase): enables, IEA; IBA
- ttm-5 (Putative sphingolipid delta(4)-desaturase/C4-monooxygenase): enables, IEA; IBA
